Transcription factor: REL (REL proto-oncogene, NF-kB subunit)
Species: Homo sapiens
Database: ChEA3 tissue library, skin
Content: genes co-expressed with the factor in samples of this tissue

Co-expressed genes (300):
CFLAR, HLA-DQA1, KIAA1328, ATP10B, ABCC9, TET2, ATXN3, NOPCHAP1, TCAF2, SZT2, ZNF471, SMG1, FGF13, FAM228B, DDHD1, ADAM32, RPAP2, CLN5, TEX9, INTU, HELB, ZC3H11D, MPV17L, FBXO15, ALPK1,
KLRD1, TIGD1, BAZ2B, KYNU, SFT2D2, B4GALNT2, TTC7B, FRK, TPH2, FAM241A, SPTLC3, CFAP69, KCNB1, ATP9B, NFX1, MYCBP2, RP11-47I22.4, CCDC125, VPS13B, SHISA9, ADAMTSL3, ZNF670-ZNF695, MTRFR, NPIPB4, ZNF37A,
MYLK3, RABGAP1L, GOLGA2P5, TOGARAM2, PARP15, CCDC122, MYORG, WDPCP, RPS6KA5, UBN2, XAF1, CCDC30, ZC3H6, ZNF736, ZNF519, MIPOL1, MAB21L3, ANKRD12, ACSM2A, APOL4, EPB41L4A, OPHN1, AGO3, SMG1P1, NFAT5,
CYB5R4, CCDC144A, ATAD2B, PUS7L, PGM5P2, SYNE2, ACOT11, ELMO1, CYP3A5, KPNA5, ASB3, ARID1B, SRD5A1, AKAP13, SPATA6L, ODF2L, KMT2C, ERVW-1, L2HGDH, FSIP2, SMAD2, SHPRH, PCDHA4, ZNF280D, GBP4,
ZBTB37, TSHZ2, INO80C, ZNF506, ZNF37BP, EFHC1, NOTCH2NLA, IGFL4, FCRL5, RP11-455G16.1, C4BPB, NKTR, AL023806.1, RP11-536C10.3, TAOK1, MCF2L2, ABCA9, CACNB4, ZNF445, UTRN, ZNF431, ELK4, CYP46A1, C12orf76, ORC4,
GADL1, ARHGAP15, ASTN2, SCART1, POU5F2, ATXN7, LNPEP, MCTP2, BRWD1, SLFN12L, POLR1HASP, TPTEP1, ZNF562, CARINH, STK33, WTIP, CLEC7A, KLF8, SULT1B1, RASGRP1, ANKHD1, MARCHF1, RALGAPA1, KDM7A, CHD2,
NAIP, AC024560.3, RC3H1, KATNAL2, MS4A6A, MED13, ADAM28, RORA, ITPR2, ZNF26, DMAC2L, TMEM182, NEDD4, RBM33, MACF1, TRAPPC3L, PRKCH, CCDC169, VPS13D, CD163, TAF1, CLIP1, POTEC, ASH1L, UNC80,
CYSLTR1, BRAF, EXPH5, FRYL, ITSN2, STARD9, TIAM1, CLEC2D, DDI2, HOOK3, ATF7IP, SSH2, RNF125, RELCH, SMG1P3, PPARGC1B, FTO, PCF11, PLD1, MRTFB, TESPA1, CCDC144BP, LDLRAD4, LY75, ZSCAN30,
MDM4, IKZF3, XRCC2, LHFPL5, DICER1, ARAP2, ZNF480, CFAP54, KMT2A, LRBA, TTC34, ANK3, CASP10, DYNAP, NXNL2, TCTN1, WDFY3, MED13L, RP11-749H20.3, KCNV1, TPRXL, CNKSR3, PPP1R12B, TTC39B, RP11-437B10.1,
EYS, ARHGEF12, NCKAP1L, WDFY2, CTD-2554C21.2, SLC35E3, CIITA, HERC1, HTN1, PEAK1, REXO1L1P, WDR26, ZNF91, XRN1, MON2, ITK, BLOC1S6, BLTP1, KLHL6, MGAT4C, BTAF1, ARHGEF9, RP11-504P24.3, SOD2, CHST12,
TMEM212, SLC16A10, DELEC1, VPS13A, TBC1D8B, N4BP2L2, ZNF264, FBXL20, OLA1P3, ABCA6, AFF1, ZDHHC15, RP11-484L7.2, TNRC6B, RP11-124L9.2, HNRNPA1P54, SPINK9, PTPN3, SMARCA2, MAP3K2, GPR137C, TMC2, DDX17, AP000769.1, ATF7IP2,
HTRA4, HLA-L, DNAJC10, MPEG1, TRPM7, KAT6A, MAPKAPK5, DSC1, FER, CNOT6L, ATG2B, TRAF3IP3, NCBP3, FOXN3, RBM47, ANKRD36BP2, ZDHHC21, CENPC, ASB4, MBD5, RALGAPA2, DSC3, DOCK8, HYCC2, PARP8
